# keratan sulfate biosynthesis

Organism: Homo sapiens
Source: Harmonizome dataset KEGG Pathways
Set type: pathway
Association: protein-pathway associations from curated pathways
Measurement: association by literature curation

The chemical reactions and pathways resulting in the formation of keratan sulfate, a glycosaminoglycan with repeat units consisting of beta-1,4-linked D-galactopyranosyl-beta-(1,4)-N-acetyl-D-glucosamine 6-sulfate and with variable amounts of fucose, sialic acid and mannose units; keratan sulfate chains are covalently linked by a glycosidic attachment through the trisaccharide galactosyl-galactosyl-xylose to peptidyl-threonine or serine residues. (Gene Ontology, GO_0018146)

Genes (16):
- B3GNT1
- B3GNT2 (UDP-GlcNAc:betaGal beta-1,3-N-acetylglucosaminyltransferase 2)
- B3GNT7 (UDP-GlcNAc:betaGal beta-1,3-N-acetylglucosaminyltransferase 7)
- B4GALT1 (beta-1,4-galactosyltransferase 1)
- B4GALT2 (beta-1,4-galactosyltransferase 2)
- B4GALT3 (beta-1,4-galactosyltransferase 3)
- B4GALT4 (beta-1,4-galactosyltransferase 4)
- CHST1 (carbohydrate sulfotransferase 1)
- CHST2 (carbohydrate sulfotransferase 2)
- CHST4 (carbohydrate sulfotransferase 4)
- CHST6 (carbohydrate sulfotransferase 6)
- FUT8 (fucosyltransferase 8)
- ST3GAL1 (ST3 beta-galactoside alpha-2,3-sialyltransferase 1)
- ST3GAL2 (ST3 beta-galactoside alpha-2,3-sialyltransferase 2)
- ST3GAL3 (ST3 beta-galactoside alpha-2,3-sialyltransferase 3)
- ST3GAL4 (ST3 beta-galactoside alpha-2,3-sialyltransferase 4)
